Organism: Homo sapiens
Source: ENCORI (starBase), predicted sites supported by Argonaute CLIP-seq

Targets (2250):
HDHD5, AL135905.2, TM9SF3, MTMR1, ACBD3, EPB41L1, IGIP, CSNK1G3, CKS2, ZRANB2, NOLC1, ACTR3, NEK7, STC1, DCUN1D1, PANK1, RSRC1, PPM1K, SLC30A7, CARD8, MELK, NEK6, CCND3, SERTAD2, FLVCR1,
PMAIP1, HLTF, SESN3, CCDC126, RBM39, ZNF804A, TSC22D3, FAT4, REV1, SLC6A11, LEMD2, CYB561D2, ATP8A1, TIMM17A, DNAJC10, SRRM1, HGH1, ATPAF1, ZBED6, RGMA, NFE2L2, ST7, CDS1, UBR3, APP,
ANKIB1, PLEKHH1, ADORA2B, DENND6A, DYNC1LI2, GCNT1, SUMF1, SEC62, PIEZO1, RNF44, RNF19A, RNF152, TGIF1, SLC35F2, SRP19, SLC26A2, HVCN1, CNOT1, SEPTIN2, TMOD2, IREB2, ECE1, PSPH, ZNF260, PHYHIP,
LZIC, TMEM64, MPHOSPH6, MAN1A2, COTL1, PARVA, ERLEC1, TRIM71, ZC3H13, PIP4K2A, NIPA1, KCNK1, ZDHHC2, TPD52, NR2F2, VPS50, PURA, TSPAN12, FAM13B, ATP6V1A, KRT80, AKAP11, RNF111, EIF4G2, DCP1A,
COL12A1, PTEN, MEF2D, FKBP14, RGS2, GFPT2, CERK, STXBP3, NCBP1, C1orf21, EIF2S1, ZFR, TFB2M, ARL4C, PTAR1, ATF3, DNAJC7, SVIP, TXNDC12, ACYP2, KCTD2, AP3D1, LUC7L2, RMND5A, LARP4B,
SHANK2, PHLPP2, DIXDC1, LCP1, FAM199X, PCDHGA3, BAG5, ANKRD28, SZRD1, HSPE1-MOB4, TNFRSF10D, SLC7A11, ATP1B1, EPDR1, UGP2, TMEM161B, BRPF3, FRYL, SLC6A17, ALCAM, SASH1, PTP4A1, MRPL19, TNPO1, NKRF,
BET1L, TAX1BP1, ZC3H6, HEPACAM, RAN, USP38, KLHL24, ZNF106, TRPS1, LPP, RAP2A, KIF5B, LIFR, PPP1R21, TMTC4, PRDM2, TMEM65, MEIS1, DCBLD2, AUH, FBN2, NRXN3, USP7, BRD10, TMEM41B,
SORL1, CCDC117, EPN2, PLS1, MED14, ARHGAP29, ABL2, NOVA1, MIGA1, POU2F1, ARL2BP, IPMK, TMEM33, RAB3GAP1, PDP1, TJP2, CPE, ZBTB5, NDUFAF6, CTTNBP2, BUB3, SCD5, ENAH, MLEC, ELL2,
CYBRD1, SLC38A2, NSA2, MAST3, EIF5, PELI1, TMED5, VPS36, ST8SIA3, ARAP2, ACTG1, LATS2, CAMTA2, GALNT7, PCDHGA1, ACLY, YWHAE, MAPK9, LDLR, TNRC6B, SMURF1, RNPC3, TPI1, C5orf15, AL445685.3,
TRIM22, SLC6A6, ZNF91, ELOF1, OXR1, SRGAP2, PIK3C2A, ZCCHC17, B3GALNT1, PCDH7, HNRNPF, TULP4, ACTR3B, PGRMC2, TIRAP, MIER3, TOP2B, VPS33A, PIM1, ETNK1, ATP5F1B, MARCKSL1, DPYSL3, RNF20, ASB1,
TRIM37, CEP55, TCF4, UBE2B, CAV2, CEP350, FOXF1, H2AZ1, IER2, IPO8, MKLN1, PRKX, AC098850.3, RBM25, C12orf76, SYNGR1, TADA2B, SCG2, TM2D2, FNBP1, CNEP1R1, KPNA2, OSBPL9, C6orf62, GABBR2,
ARID5B, UBE2D3, CDK19, ST18, GNAI3, KDM5B, CCDC93, ITCH, LCOR, LONRF3, RAD51C, CEPT1, DDAH1, TMEM248, CGGBP1, MKNK2, NECTIN1, TRAF3, UBAP2, ARRDC3, TJP1, LMNB2, STOM, SEPTIN10, GRK5,
PPM1A, WSB2, GRIN3A, PRKCB, GLCCI1, FAM20B, COX10, SEMA3C, MGAT5, CUL4B, SAMD12, MSN, FOSL2, FZD4, DECR2, SSBP2, MARCHF1, CREB1, GALNT5, VTI1B, IFNGR1, DCTN4, CCNK, MYCBP, OXCT1,
TBC1D23, METAP2, GOLGB1, ZNF746, ATP2B2, WNT5A, DNAJC15, DYRK1A, GPRASP1, CALCRL, MYO10, AL358113.1, RIC1, SOWAHA, TRAPPC8, PPP1CC, HAPLN1, ABI1, TRA2A, SUB1, CLIC4, DICER1, MIA3, SLC7A6, PEX5L,
RNF144A, ST6GALNAC3, KIF2C, HMGCR, H3-3B, PCDHGC3, SLC25A24, TMEM165, CHAC1, HELZ, ATXN10, NAA50, SNRNP27, UBAP2L, BMAL2, USP6NL, HDHD2, RPRD2, AKIRIN1, ELMOD1, NF1, HACD3, NRP1, BCAT1, CHGB,
PCDHGA2, FBXW7, ARID4B, FLRT3, RCAN1, TMTC3, UBN2, WWTR1, CHTF8, CCNG1, AC027644.4, HGF, AP3M1, HYOU1, ZNF532, SPAG7, ADAM19, AFF4, NPM1, ZKSCAN1, SPRYD4, PRLR, REPIN1, PRPF40A, IGF2,
VAMP3, DUSP1, SETD2, KIAA1586, VANGL1, PUS7L, SSH1, EXTL3, WLS, VAPB, TSEN15, FAS, RAB11FIP1, JUN, FYRD1, GJA1, NABP1, MFSD6, GULP1, MBTPS2, TRPM7, PRKAA2, ASAP1, JADE3, COL5A2,
DNMT3A, WDCP, GNB1, GPR161, PIKFYVE, MAP7D1, FGFR3, SRP9, BBX, MON2, APPBP2, FOXG1, GNA13, TUBB2B, CD44, BNIP3L, PPAT, MEST, STAG2, ZNF440, STRN3, PLXNA2, CA8, TMEM126B, SOCS5,
SMARCC1, PCYOX1, LZTS3, PSPC1, HMGN4, ZFC3H1, ATL2, LMNB1, SMIM12, DHCR24, ROCK1, AP5B1, SEPTIN11, EDC3, UBE3C, CBX4, PDRG1, EIF2S3, ZNF709, PEBP1, SNAPC1, KIF3A, THBS2, BTBD3, EEF2K,
PLPPR4, PALM2AKAP2, TCP11L2, FAM241A, H2AZ2, MAP1LC3B, TCFL5, ATRNL1, CPS1, TLL1, PCDHGB3, DNAJC16, PTBP3, ARFGEF1, DSCC1, SLC25A27, MDH2, RELL1, LRRFIP1, IPO5, ZNF623, PHF3, KIN, CSDE1, AEN,
RO60, IMPA1, RAP1A, XPR1, PLAT, GSPT1, SOD2, ARSK, FABP5, CREBRF, TBC1D9, PPTC7, SUCLA2, TGFBR3, MYLIP, CYP51A1, TMEM47, HYCC2, FRMD4A, IPO11, VAPA, BHLHE40, SNUPN, PTGS2, ZBTB44,
NAP1L3, TMEM203, SGMS2, C5orf24, GNAQ, MRPL35, SRSF7, RIMKLB, ELAVL1, CBLB, APAF1, MOB1A, XBP1, CITED2, RAP2B, LPIN2, TBK1, GCLC, TYW2, PHLDA1, BACH1, STOX2, CD47, NHLRC2, PRPF38B,
STARD13, MICOS10, IGFBP5, CAPZA1, PPIG, YIPF5, FBXW2, TANC2, CHMP3, STEAP2, SCOC, BRPF1, AC099850.2, ACSL3, PUM1, GNB4, NUMA1, FAM193B, CNOT8, LONRF2, NIPAL3, SAV1, NOL3, PPP1R12A, ROCK2,
ZBTB18, AL096711.2, TMF1, DCAF7, PAFAH1B2, MAN2A1, RAB14, SUCLG2, PCDH10, VKORC1L1, FAM3C, ARNT2, FBXO10, ARMC6, FAM135A, BLOC1S6, MYBL1, EDEM3, SIPA1L3, RNF141, UNKL, AC008758.1, SMARCA5, USP22, TBC1D24,
SOX2, USP2, AKAP1, ADRB1, ZNF451, PPP4R1, BRCC3, KLF2, BTG2, SGK1, PCDHGB6, DAZAP2, PRRC1, SH3RF1, RBM8A, HNRNPA2B1, APOOL, USP34, DOCK4, CHN2, DIMT1, SYT11, FBXW11, NUDCD1, OPN3,
AC093884.1, CYSTM1, ZC3HAV1, NOL4L, NIN, TUSC2, GPD2, STARD4, RRM2B, NIP7, SACM1L, NOAZFP, WASHC4, ARL13B, KBTBD8, RASD1, POLQ, SSR1, XIAP, TMEM135, AEBP2, GALNT2, INO80D, CADM2, EFEMP1,
ANKFY1, JMJD1C, SHISA5, VEZT, UBE2A, ZNF638, VMA21, CXXC5, ZNF217, KIAA0319L, ATP5MC3, ZNF587, SLC18B1, HGSNAT, ZNF350, ATP11A, CMBL, BTAF1, SHLD3, DNAJC21, TMCC1, SLC36A1, VPS35, TMEM121B, MED6,
GPR155, RC3H1, CCDC88A, RAP1B, TWSG1, PSD3, NR1D2, MEF2A, MLLT11, MMD, RARB, CIC, NFIB, ZDHHC21, RBPJ, GABRA1, MTPN, STIM2, DYRK2, RAB31, CBLL1, PCGF5, RGS16, KLF3, HAS2,
SLC35A3, DUS4L-BCAP29, RABEP1, EMP1, KIF13A, DYNC2LI1, ZSCAN18, ALS2, NEK4, ELF2, NHSL3, EIF1AY, TNS3, PLCG1, PKIA, NFYB, USP24, LETMD1, ATG4D, AL353671.1, STXBP5, PKN2, ANKRD13A, ATAD2B, KDM6B,
USP37, AGRN, CNN3, TEX2, DCAF17, PROK2, HDIP1, PPARG, PEG10, EFR3A, RGMB, CHP1, IDH1, RPL37, ACACA, CACNA2D1, RTN4, GMFB, NACC2, MYEF2, CTCF, RREB1, SH3BP5L, PCNX4, SRGAP1,
PANK3, ROBO4, PGAP2, LIN28B, BNIP3, RPE, RAB3GAP2, B4GALT4, ACSL4, TGIF2, NHLRC3, TLNRD1, TRIO, NCAM2, POMP, SLC38A9, STMP1, YWHAZ, BRWD3, CELF2, WDR37, RAP1GAP2, PODXL, ARID1A, DDIAS,
ANGPTL2, ZFY, DCLRE1B, CD46, FAM78A, RNF139, AGO4, BLOC1S5-TXNDC5, NOP2, HECTD2, PDE3B, SRPRB, JADE1, TSPYL1, STRAP, UCK2, RUFY3, DERPC, YWHAQ, SMAD4, PPP1CB, SNTB2, NECAP1, HELLS, GALNT1,
VOPP1, ARGLU1, PEAK1, ARRDC4, SLC4A8, PCDHGB7, CAB39, THRB, MAD2L1, AP3M2, TOX4, PALLD, TEAD1, KTI12, ANKMY2, KIDINS220, GNG12, LYPLA1, SH3PXD2B, C8orf76, DDHD1, VEZF1, LUC7L3, NDUFA5, GPCPD1,
CALD1, LNPK, SGCB, SPOP, TSC22D1, KITLG, ZNF704, ZC3H11A, PABPC1, FADS2, RNF213, CMIP, GSE1, DNAJC12, RRAS2, E2F3, NRAS, SH3GLB1, KLHL4, SLC11A2, USP32, PAPOLA, WWC3, IGF2R, AP1S2,
PFKFB2, RAB1A, MTR, MMS22L, CDC123, ADSL, ZNF521, C21orf91, NDUFA12, SENP1, PLCB1, ETV5, SNAP47, PARP4, UBR1, EED, SNX27, PSMD1, PRKD3, PCDHGA6, KLHL28, MATCAP2, TNKS2, JCAD, BMPR1A,
SPIRE1, REEP5, CXCL6, SPIN4, MYCN, TMED8, GNPDA2, OGA, PDLIM1, SYNJ1, FBXL3, JAK2, YTHDF3, GRIA2, PIGK, PPP6C, WDR45B, RIGI, UBE2E1, POLE3, PDPK1, CDK17, ATAD1, SMC2, AKT3,
RBM12B, KMT2E, ARPP21, TBL1XR1, BCLAF3, TMEM106B, ZBED11, MESD, SPTY2D1, FAM43A, LCLAT1, VGLL4, MECP2, NONO, CFL2, SLC4A4, ZNF792, TRIM4, SH3PXD2A, CEBPA, HTRA3, AHDC1, SMIM15, CERS6, RAB4A,
HSPA9, TENT5A, PPP3R1, GATD1, ZNRD2, CCNB1, OGT, CLDN11, IRF4, RABGEF1, TET2, PTGER4, DIPK2A, KBTBD11-OT1, CAPN2, RAB8B, SYT4, KCNA1, TTC33, ECHDC1, ARPC4, URI1, ARID2, NEMF, NCKAP1,
STMN1, TRERF1, CLASP2, PLAGL2, RAB5A, G3BP2, ZNF362, FAM8A1, PHF23, ANKRD11, RNF217, ABCA1, ZNF711, KDM3B, TTC3, UHRF1, MKRN1, SLC35F6, ITGB8, CHAMP1, SECISBP2L, ITGAV, PHF6, SPRY4, TIMP3,
CNOT6L, TMBIM1, RBM23, DCTN2, SREBF2, IQGAP1, ZNF652, C6orf120, OTUD3, PCYOX1L, PDS5B, CYREN, FGD6, SON, RALBP1, TMEM50B, SDE2, SLC35E3, TTL, FAM174A, PLAG1, KIF1B, PTCH1, INPP5A, REL,
CPEB3, FEZ2, ITGB1, NPTX1, EMCN, TIMM23B, SIKE1, ZNF81, SETX, TBX1, NEURL4, BMP2K, NAA15, ANXA2, AMMECR1, CAMSAP1, MBD6, RAPH1, SURF4, PHF14, SETD5, PCDHGC5, CHORDC1, NR3C1, NPAT,
FZD6, RCN2, THBS1, CRBN, BAZ2B, PPARGC1B, TIGAR, LCORL, DNAAF9, SIK2, PSEN1, OAS2, ZNF430, MAP1B, GRPEL2, PPP1R12B, MTCL1, F11R, SFPQ, LRP12, RNF216, ATRX, PCDH18, ZHX1, WNK1,
KIF1A, TRIM24, CD164, ARF3, ZMYM2, SMAD5, PCDH19, MAML3, KDM5A, NCOA4, RAPGEF2, UBAC2, AC008575.1, GLS, LARP4, UBE2F, SRD5A1, AMOTL2, AP1S3, SLC9A2, PHF20L1, ZNF800, PRRX1, CXCL8, ZNF292,
PDK3, CCSER2, PDCD6IP, PLIN2, TGFA, E2F7, SPRED1, LYSMD3, ANP32E, ST3GAL6, ZNF624, EPS15, KPNB1, CDKN1A, ADGRL2, SPTSSA, CERT1, KBTBD2, SLMAP, LIF, USF3, B3GALNT2, ARL5B, SLC35A5, ZNF318,
ZIC5, ZNF597, MCL1, FASN, SUPT7L, ZNF460, TOLLIP, PLK1, FHIP2A, PCDHGA10, RAB6A, YOD1, MAX, SMARCD1, CAMK2G, STMN3, SNX16, VLDLR, SS18, TP53INP2, JPH3, SELENOI, ADNP, ARHGAP5, WAPL,
TEK, GSK3B, MGAT4A, NDUFA2, WDR7, DCP2, RASA1, SPPL3, EFNB2, ZBTB33, MYT1L, CMTM3, FOXQ1, AP3S2, THRA, WDR72, KCNC4, LRATD2, REPS2, AGL, DDIT4, DLG3, RHOA, TOR2A, GMPS,
ATP6V1E1, NLN, STK4, FMNL3, PROX1, STK38L, KATNBL1, NEGR1, RYBP, LGALSL, SMARCA2, ADAM9, SIAH2, THAP5, GOPC, MRGBP, SLC25A36, RUNX1, GAN, INA, PCDHGB1, RFX7, ANKRD52, PSMA3, CDKL2,
CD55, TIMM10B, MYCBP2, CASTOR2, MNT, CYP1B1, HBS1L, AXL, MED13, FAM117A, SYNCRIP, DPY19L1, IDH2, TNFSF11, ZBED4, PEF1, HNRNPU, TMEM201, C10orf88, ZBTB1, LIPA, YBX3, ZNF780B, RCAN2, CKAP4,
MED12L, ENTPD6, HSD17B12, PEA15, CNOT11, CXCL16, ADO, USP31, KPNA3, SNX1, GRIN2A, KIF3B, USP53, GOLGA4, GOLT1B, POFUT1, KPNA6, HSP90AA1, EBF2, SAP30, SKIDA1, ERO1A, SPRTN, PRRC2C, DDA1,
SLTM, CIAO2A, PNPLA8, NFATC2IP, CYB5B, MYO9A, TGOLN2, TBC1D12, KAT7, MME, PAQR5, ZZZ3, YWHAG, MSI2, TNFAIP3, PITPNB, TMEM109, SLC39A10, PIGM, SLC7A2, SLC19A2, EPM2AIP1, NEFL, ARL1, BMPR2,
ADAMTS5, RNF114, SCCPDH, CD109, ALPK3, DGCR2, PIP5K1C, RRAGB, TMEM38B, RHOBTB1, CAAP1, DENND2B, RND3, BCAP29, XYLT1, RAD1, CPEB2, TES, FOXP4, CALM2, ETS1, ICMT, EPG5, GBE1, HINT3,
ZNF654, MBNL2, SMAD9, RGL1, CHRAC1, MDFIC, ENPP2, TSPAN13, QKI, TNKS, FNDC3A, LMO4, SLC2A3, IFIT1, UBE2Z, CNR1, IRF2BP2, RAD23B, MARK1, EPB41, SNN, TXNIP, CASC3, RBM22, SDC4,
PRC1, DNAJC6, WSB1, WDR36, MTMR12, OAZ2, PPP2R2A, FGF2, DCTN6, ZNG1A, SMIM8, TSPAN6, CTDSPL, NDUFB5, RNF41, METAP1, GPAM, TRIM23, CETN3, TNFAIP1, WT1, STRN, ZEB2, PSMD10, AASDHPPT,
PIK3R1, MRPS10, NPNT, FN1, PALS1, DIDO1, CDH1, RC3H2, HNRNPA0, AVPI1, PDCL, PCDHGA7, TFRC, AMMECR1L, FAM89B, ARHGAP1, CHD7, GLUD1, CHD6, EPHA5, MMRN1, CBL, GTF2E1, PGAP1, PNISR,
CHAC2, SEL1L, FRS2, PDLIM5, TRIM25, ARHGEF40, RABGGTB, UBE2Q1, RNF11, GXYLT1, BICC1, RIN2, CBFA2T2, LANCL1, LDLRAD4, TRIM65, FGA, TRAK2, TMBIM6, EVI5, GATA2, ZNF431, SPIN1, BDKRB2, DDX47,
FERMT2, KDM7A, ZNF507, GGA3, HNRNPA1, PHTF2, VHL, EML1, PCDHGA5, MAP3K2, CHMP2B, LONP2, SMARCA4, TAOK1, PABPN1, ID4, ATP5F1A, ZNF714, SLC12A6, MANF, SSH2, TRAPPC13, ACBD5, SLF2, FRMD6,
CCNJ, DCAF10, FBXO11, ADSS2, RBBP5, MYO1E, HOXB8, NDFIP1, ABHD17C, SHTN1, LARP1, C1orf52, SOBP, GRM5, NDUFV3, STAMBP, C9orf72, TMX3, CLIP1, TMEM39B, MPZL1, ATP11B, POLR2B, QSER1, PAIP2,
ZBTB41, CCDC85A, SETD3, CCDC144A, PAFAH1B1, ZNF24, TSPAN3, PURB, ZNF148, ERBIN, SORBS2, ZFP36L2, ZNF618, HNRNPH2, AL139300.1, NBEAL1, HIVEP2, SOCS6, IKZF2, RHOBTB3, NCSTN, NAPG, TMEM123, FYTTD1, NCOA3,
ZNF367, FAM217B, BMPR1B, DDX3Y, PGM2L1, STK25, RCBTB1, TATDN3, ZNHIT6, ISOC1, UNG, PRKACB, GAPVD1, PDE7A, TOP1, CPEB4, ILF3, CMTM4, ELL, SH2B3, CDK18, MEX3C, MINDY3, SLC35F5, RBM24,
DCTD, SYDE1, ZDHHC17, SFXN1, ABHD17B, NID2, BTBD2, ATP6V1C1, TNRC6A, CDC14A, SLC38A1, NSMCE3, OTUD4, CCNE1, MAP2K1, PLPP3, SAP18, CDC42EP3, USP6, IPO7, PAQR4, ITGA6, ZBTB4, ANTXR2, PCDHGA8,
MAP4, REEP3, GDA, TENM3, AK4, TDG, PPP2CB, CDK8, SCAMP1, TSLIG2, MGRN1, RHOU, PGGT1B, CDH10, CTTNBP2NL, ATP5MC2, GAB1, PNRC1, FXR1, APLP2, ELAVL2, SRSF10, ATP1B2, STARD8, MPPE1,
STIMATE, RNF8, MMGT1, NUS1, MAPK6, PRICKLE1, DIAPH1, RLIM, EBAG9, TMEM97, MACF1, ZMYND11, FMN2, FAR1, EIF5B, PRP4K, ADAM10, SCN9A, PIP4K2B, NCEH1, PLA2G15, PPP2R1B, SETD7, SFXN4, SEC24A,
EYA4, SPATA2, RAB39B, ZFHX4, PCDHGA11, MTMR2, STC2, UBE2E3, RBM15B, SLC35B4, EGR3, HMGA2, ZNF529, RFK, MAD2L2, TENT4B, NRCAM, FOSB, NR4A3, LRRC8B, PI4K2B, HOXA9, NUDT21, ZNF462, BMP2,
ZNF518A, TRAPPC6B, ONECUT2, PSAT1, CASP3, IMPACT, SLC5A3, NOL4, EMC1, GSR, FJX1, ZCCHC10, TSN, SREK1, ANK3, TK2, STX6, HIPK3, APOLD1, DIP2B, RBL2, KRAS, GASK1B, PHACTR2, AP3S1,
ZFP82, GOLM2, ZCCHC2, NUFIP2, LPGAT1, EI24, CPD, ANKRD12, FOXO1, ZNRF3, NAV2, MGLL, INSIG2, SNAP91, VAV2, RPS6KB1, LRCH2, SAMSN1, ANKRD50, PLXNA1, RORA, PIANP, C19orf25, KAT6A, LRIG1,
PTPN13, POP1, TARDBP, TNRC18, PLPP6, ITPRIPL2, LMTK2, BEND7, STX16, STAU1, FST, ZNF680, DCUN1D4, ARHGAP18, FAM13A, UFM1, ROR1, AHCY, PDK4, HEATR6, MTMR4, LMAN1, CEP135, PWWP2A, IKBIP,
CAPRIN1, FOXP2, ATXN1, CBX2, ITSN2, CLDND1, ALG1, ACADSB, FBN1, SMAD1, ZSWIM6, P4HA1, DR1, ITPR1, MACIR, SEMA4B, GMEB2, FBL, ALDH1A3, TANK, NTRK2, EIF1, SLC30A1, KMT2C, FEM1B,
NUMB, FASTKD5, UBFD1, PJA2, SPARC, ITGA2, MXD1, SPRING1, RAMAC, HIPK2, ZMAT3, DUS2, SEMA6A, AL022238.3, LIMCH1, CCNE2, DLGAP1, UBE2G1, ZC3H7A, RBM26, SCARB2, MBTD1, USP47, NAP1L1, ARHGEF10,
CSRP2, RNF125, DST, BPTF, MEGF9, IPO4, PHACTR3, ZNF184, MTMR9, PICALM, TMEM68, HNRNPA3, LAMC1, AP2B1, C2CD2, REXO4, TMEM170B, PTPRG, KDELR2, KCTD12, GOLGA8B, CANX, SEC13, AQR, SLC35F1,
PSMD12, MARCKS, RFX3, TAF9B, PPP3CB, BNIP2, TGFBR2, TPBG, PUM2, SMAD3, NACC1, FHL1, EXOC5, NFIA, ARCN1, PCDHGC4, RNF38, RRBP1, ATP2C1, CCDC186, MAFK, MRTFB, LPCAT1, KMT5B, ZNF207,
MAST4, CPNE8, GCC2, CREBZF, CDK6, EIF1AD, ZBTB21, COPS2, KPNA1, ZC2HC1A, ZEB1, CSRNP2, RPL15, AP1G1, TAF1, RAP2C, PSMD3, USP3, FILIP1L, ZBTB7A, PDCD4, FAM168A, PCDHGB2, EHF, UHMK1,
PTCD3, CTDSP2, MAGEF1, STX2, BAZ1A, RALGAPB, KATNIP, ANKS1A, PPFIA1, SYAP1, ZNF574, ASCC3, SLC71A2, PAIP1, MPDZ, FAXC, B4GALT1, ACVR2B, NUP62, JUNB, TRIM33, SALL1, NKTR, NR5A2, ZNF141,
PSIP1, TFAP4, BCL9, CACUL1, ZNF678, SH3BP5, SOS1, XPO7, SRRM2, PAPOLG, BICRA, CNTLN, AGPS, USP25, TMEM9B, IL6R, PSKH1, EMSY, CUX1, EFCAB14, RSF1, FADD, COX7C, NDEL1, TMEM185B,
MORC3, FOS, ITGA8, ZBTB34, FNIP1, CBX1, NBN, PMM2, TET3, SOX11, ANKRA2, ZC3H4, GCLM, NMI, EFHD1, SERP1, KLF12, SFRP1, AMOTL1, PRKCE, CCNT2, SNRNP48, REV3L, BCL2L2-PABPN1, EML4,
MAPK8, HOXA10, IFT80, NDRG4, GNL3L, MAP4K4, ATP6V1H, FBXO30, HAPSTR1, OPCML, TRIM44, TRUB1, SP4, ARPC5, IL1B, ABCC5, MTMR7, PAQR3, SNRPN, SLC29A2, MBNL1, CRY2, DPYSL2, OBI1, DKK1,
JDP2, PCDHGA12, BAG1, GFOD1, SIK3, EAF1, NDUFAF8, CDR2, GNPTAB, NCOA7, ZNRF2, CD93, PLEKHA1, STYX, C1orf198, GPR180, VEGFA, FAM76B, UBE2W, LDAF1, ADGRG6, RAC1, TRIM2, PTPN9, PDAP1,
NLK, ABTB2, KLF6, VWA8, FAM171A1, FAM120A, BAG4, ZBTB39, ZNF25, UBE2D2, LSM14A, MAP3K1, HEG1, AK3, WDR3, SH3BP4, AC004593.2, TANC1, CTSB, PNMA2, TNPO2, DCAF12, TTYH3, FMR1, ASAP2,
ZBTB38, RBBP6, FMNL2, CAMTA1, RAB22A, UBP1, MTX3, PIK3CB, DESI2, FAM222A, SSR3, PTPRJ, ATXN1L, THAP1, RAB15, EHD2, SGPL1, CHL1, DPY19L4, TBC1D9B, TOMM20, NFAT5, HNRNPUL1, CCDC68, PRELID3B,
SGPP1, KLC1, FGFBP3, CLIP4, PKD2, MOB4, CA13, WDTC1, CUL3, MAGI2, ZNF772, ERO1B, FUT1, DOLPP1, DDX3X, DMD, CDC42SE2, RCHY1, MSANTD4, NOTCH1, SIN3A, ATF7IP, TGDS, SLC23A2, PBRM1,
GRID2, CXCL3, TMEM59, GK5, NXF1, STYK1, BLCAP, CTDSPL2, BBC3, CLSTN1, KCNAB1, SLC12A2, JMY, MCF2L, PCDHGB5, NUDT11, CYTH3, MYO5A, ERLIN2, PCDHGA4, DLG5, SLC33A1, NPR3, C11orf58, CARM1,
NECAB1, NECTIN2, CHSY1, TSC22D2, TET1, NECTIN3, SLC39A6, NT5DC3, BCL9L, FAABTP, LRBA, SLK, DSTYK, ORC4, LBR, PCDHGA9, CNST, NEDD1, STARD7, MTSS2, ANKRD17, ZNF805, DEPDC1B, UBE2D1, CDH5,
ASH1L, HIPK1, KPNA5, PHF12, SASS6, SLC20A2, ABI2, LHFPL6, DKK3, SMG8, MNX1, SEC61A1, ZC3H14, POLR2K, PGAM1, YAP1, TXNDC5, GDE1, COL4A1, CCT8, MAGI1, DAG1, SPOPL, BCL2L11, RCC2,
U2SURP, USP42, FUBP3, NUP210, TRIB1, PATL1, TCIM, EP400, VEGFC, MARCHF7, EAPP, TERF2, UBE4A, LIMK2, WNT5B, ARHGAP17, FLRT2, LSM14B, GPN2, ADAR, TOP2A, FBXO28, FRY, SLC30A9, SRSF9,
CLN6, CMTM6, USP14, ITPK1, ITGA3, HSPA13, CNTN1, KRR1, ACADM, PLXNC1, ZBTB6, BAZ2A, ATL3, LIN7C, TLK2, PBX3, DOT1L, MRPL42, LEPROTL1, WEE1, FNBP1L, NAA25, NUP54, SEPTIN7, SLC25A3,
SYPL1, CFAP263, EZH2, HHEX, ITPRID2, CALM1, ATM, SLC46A3, CDH11, ATP2B1, LRCH1, SUMO3, UBE2N, ZC3H12C, OSTM1, DPP10, SIX4, CDV3, PCDHGB4, ZNF385B, BARD1, ZFX, PIGT, ZNF664, WWC1,
LONRF1, MASP1, DCUN1D3, AGFG1, RBX1, ZNF770, HEY2, ARHGAP32, FOXJ2, KIF2A, PDP2, BEX3, TPP1, ARHGEF3, OTUD6B, NCOA6, SMAD2, PPP1R2, CSGALNACT2, KDM3A, SKAP2, KLF5, ZFP91, KHDRBS3, BEND4,
LANCL3, AC132217.2, ADCY6, ZNF100, PPIF, MAPK1, AKAP13, BPNT2, ZNF146, TMEM167A, WTAP, DENND3, CPSF6, FAM222B, HPS5, HDGFL3, AFAP1, ZFHX3, PPARA, BICD2, DHTKD1, GATA6, EPC1, MAP3K4, KLHL6,
ARHGEF37, AXIN2, TSLIG3A, YLPM1, DUSP5, CCNC, FAM107B, RANBP9, PI15, GOLGA8A, RBM7, PSMD5, LYRM2, ATOSA, SSX2IP, PRKAA1, CADM1, GTPBP1, KIAA0408, PRR11, USP36, PIK3C2B, RBBP7, CPSF2, FNBP4,
HMGN1, GFRA1, IFFO2, TIA1, AC006064.6, ARLN, CACNA1D, DAB2, NDC1, BZW1, TLE1, MACROH2A1, AFF1, NRP2, TNS1, SMARCA1, S1PR1, CHST12, CBLN4, CAMSAP2, FBXL19, TAB2, HMGN3, HHIP, JAZF1,
LYSET, ARF6, SLITRK5, CD2AP, CCT2, EPB41L3, DBF4B, GNE, UBE3A, ZNF382, DHX33, NETO2, GPM6B, L3MBTL3, MIER1, PDE4D, SOX6, SELENOT, RAB28, TP53INP1, CERS2, KMT2A, ZNF827, NET1, NSD1

microRNA: hsa-miR-101-3p
